Organism: Homo sapiens
Source: Harmonizome dataset GO Biological Process Annotations
Set type: biological process
Association: gene-biological process associations from curated gene annotations
Measurement: association by literature curation

Genes (7):
MAP1S, PADI2, PARP10, TAL1, TLK1, TLK2, TPR

Gene list: regulation of chromatin assembly or disassembly
Any process that modulates the frequency, rate or extent of chromatin assembly or disassembly. (Gene Ontology, GO_0001672)
Link: http://amigo.geneontology.org/amigo/term/GO:0001672
